GO term: translational initiation
Species: Candidozyma auris
Database: Gene Ontology annotations
Description: The process preceding formation of the peptide bond between the first two amino acids of a protein. This includes the formation of a complex of the ribosome, mRNA or circRNA, and an initiation complex that contains the first aminoacyl-tRNA.
Identifier: GO:0006413
Synonyms: translation initiation
Parent terms: is a metabolic process; part of translation
Child terms with annotated genes: cytoplasmic translational initiation (10)
Aspect: biological process
Evidence codes: IEA electronic annotation

Genes annotated directly: acts upstream of or within, IEA (21):
CJI97_002532, B9J08_004921, B9J08_001706, B9J08_002307, CJI97_004486, CJI97_005005, CJI97_001363, CJI97_005447, CJI97_003190, B9J08_004385, B9J08_001243, CJI97_003369, B9J08_001871, B9J08_003118, CJI97_001749, B9J08_004767, CJI97_002368, CJI97_004419, CJI97_004448, B9J08_004356, B9J08_004423

Further genes annotated to more specific terms (8):
- B9J08_000351
- B9J08_002124
- B9J08_005456
- B9J08_000996
- B9J08_003629
- B9J08_004843
- B9J08_000260
- B9J08_001841
